PMC5189935-pmed.1002201.s013.xlsx-HR HER2- Deletion-15Q24 2 ERBB2
Homo sapiens, Enrichr library Rummagene kinases

Study: PMC5189935
Set type: gene sets mined from supplementary tables of open-access papers
Resource: https://rummagene.com/

Genes (218):
PPCDC, AKAP13, HIGD2B, MCTP2, CHD2, TMEM202, SEMA4B, FES, CLK3, NPTN, RPLP1, ALPK3, CIB2, ALDH1A3, FAM174B, CSPG4, POLG, CSK, FAM219B, GDPGP1, HDDC3, PML, CYP1A2, RGMA, AP3S2,
CIB1, MINAR1, CERS3, TM2D3, CD276, ITGA11, UNC45A, MYO9A, ETFA, NMB, MESD, SCAMP5, STRA6, SCAPER, SH2D7, LRRC28, TBC1D2B, SEC11A, SPESP1, NEIL1, ANPEP, KIF7, TMED3, ASB7, UBL7,
ARPIN, CFAP161, NRG4, ISL2, INSYN1, MAN2C1, LYSMD4, LINGO1, LARP6, UBE2Q2, PLIN1, CRABP1, DET1, CPLX3, CYP11A1, WHAMM, ZFAND6, OR4F6, PSMA4, SH3GL3, WDR93, RHCG, BNC1, MRPL46, HDGFL3,
CRTC3, ABHD2, PKM, MFGE8, ST8SIA2, CHRNB4, RLBP1, IDH3A, IREB2, SENP8, CHSY1, SNRPA1, HOMER2, SNX33, AP3B2, SV2B, STOML1, BBS4, FSD2, ARIH1, ARRDC4, ACAN, AEN, LRRK1, IQGAP1,
TARS3, SPATS1, PSTPIP1, HEXA, VPS33B, HIGD2A, ULK3, ACSBG1, RCN2, RCCD1, PRC1, MPI, RPS17, PARP6, NTRK3, TICRR, COX5A, PTPN9, CYP1A1, MORF4L1, TTC23, SLCO3A1, ZSCAN2, UACA, HAPLN3,
SAXO2, ADAMTS17, CTSH, ARNT2, ADAMTSL3, ANP32CP, PAQR5, LOXL1, BTBD1, IL16, MEF2A, CHRNA3, MESP2, ADAMTS7, CHRNA5, CPEB1, MAN2A2, FANCI, HCN4, DNAJA4, NR2E3, PGPEP1L, FBXO22, GLCE, KIF23,
SNUPN, PEX11A, SYNM, MEX3B, FURIN, NGRN, IDH2, IGF1R, SEMA7A, SLC28A1, ANP32A, TMC3, RAMAC, RASGRF1, CORO2B, HMG20A, IMP3, LINS1, MRPS11, ARID3B, TSPAN3, CELF6, ZNF710, LRRC49, THSD4,
ABHD17C, MESP1, TBC1D21, COMMD4, SKIC8, RAMACL, TMEM266, RPP25, ISG20, OR4F15, NEO1, TLNRD1, STARD5, ADPGK, SELENOS, ISLR, FAH, TTLL13, ZNF592, SCAMP2, HYKK, MTERF1, PCSK6, KLHL25, BCL2A1,
WDR73, LMAN1L, EDC3, NR2F2, AGBL1, SIN3A, REC114, TM6SF1, TLE3, ANKRD34C, BLM, ISLR2, GRAMD2A, MTHFS, CEMIP, PEAK1, CCDC33, PDE8A
